Disease: neuroblastoma
Species: Rattus norvegicus
Database: Alliance of Genome Resources disease annotations
Description: An autonomic nervous system neoplasm that derives from immature nerve cells.
Identifier: DOID:769
Synonyms: neuroblastomas
Parent terms: is a autonomic nervous system neoplasm; is a Primitive Peripheral Neuroectodermal Tumors; is a Neuroblastic Tumor
Child terms with annotated genes: olfactory neuroblastoma (1)
Evidence codes: IEA electronic annotation; IMP mutant phenotype

Associated genes (36):
- Alk (ALK receptor tyrosine kinase): implicated via orthology, IEA based on ALK (Hsa); IEA based on ALK (Hsa), Alk (Dme)
- Pramef12 (PRAME family member 12): marker via orthology, IEA based on PRAME (Hsa)
- Scnn1a (sodium channel epithelial 1 subunit alpha): marker via orthology, IEA based on SCNN1A (Hsa)
- Kif1b (kinesin family member 1B): implicated via orthology, IEA based on KIF1B (Hsa)
- Nsd1 (nuclear receptor binding SET domain protein 1): implicated via orthology, IEA based on NSD1 (Hsa)
- Alox5ap (arachidonate 5-lipoxygenase activating protein): marker via orthology, IEA based on ALOX5AP (Hsa)
- Igf1r (insulin-like growth factor 1 receptor): implicated via orthology, IEA based on IGF1R (Hsa)
- Tp73 (tumor protein p73): implicated via orthology, IEA based on TP73 (Hsa)
- Alkal2 (ALK and LTK ligand 2): implicated via orthology, IEA based on ALKAL2 (Hsa)
- Nme1 (NME/NM23 nucleoside diphosphate kinase 1): implicated via orthology, IEA based on NME1 (Hsa)
- Pecam1 (platelet and endothelial cell adhesion molecule 1): implicated via orthology, IEA based on PECAM1 (Hsa)
- Llgl2 (LLGL scribble cell polarity complex component 2): implicated via orthology, IEA based on l(2)gl (Dme)
- Nodal (nodal growth differentiation factor): marker via orthology, IEA based on NODAL (Hsa)
- Nf1 (neurofibromin 1): implicated via orthology, IEA based on nf1a (Dre)
- Llgl1 (LLGL scribble cell polarity complex component 1): implicated via orthology, IEA based on l(2)gl (Dme)
- Cd55 (CD55 molecule (Cromer blood group)): implicated, IMP PMID:10850450
- Mtfp1 (mitochondrial fission process 1): marker via orthology, IEA based on MTFP1 (Hsa)
- Mycs (myc-like oncogene, s-myc protein): implicated via orthology, IEA based on MYCN (Hsa)
- Alkal1 (ALK and LTK ligand 1): implicated via orthology, IEA based on ALKAL1 (Hsa)
- Phox2b (paired-like homeobox 2b): implicated via orthology, IEA based on PHOX2B (Hsa)
- Chaf1a (chromatin assembly factor 1 subunit A): marker via orthology, IEA based on CHAF1A (Hsa) | implicated via orthology, IEA based on CHAF1A (Hsa)
- Snrpel1 (small nuclear ribonucleoprotein polypeptide E like 1): marker via orthology, IEA based on SNRPE (Hsa)
- Cdkn2a (cyclin-dependent kinase inhibitor 2A): implicated via orthology, IEA based on CDKN2A (Hsa)
- Arid1b (AT-rich interaction domain 1B): implicated via orthology, IEA based on ARID1B (Hsa)
- Pramex1 (PRAME like, X-linked 1): marker via orthology, IEA based on PRAME (Hsa)
- Arid1a (AT-rich interaction domain 1A): implicated via orthology, IEA based on ARID1A (Hsa)
- Gas7 (growth arrest specific 7): implicated via orthology, IEA based on gas7a (Dre)
- Tp53 (tumor protein p53): implicated via orthology, IEA based on tp53 (Dre)
- Snrpepl2 (small nuclear ribonucleoprotein polypeptide E like 2): marker via orthology, IEA based on SNRPE (Hsa)
- Lin28b (lin-28 RNA binding posttranscriptional regulator B): implicated via orthology, IEA based on Lin28b (Mmu)
- Nkain2 (sodium/potassium transporting ATPase interacting 2): marker via orthology, IEA based on NKAIN2 (Hsa)
- Ltk (leukocyte receptor tyrosine kinase): implicated via orthology, IEA based on Alk (Dme), ltk (Dre)
- Cdkn2b (cyclin-dependent kinase inhibitor 2B): implicated via orthology, IEA based on CDKN2A (Hsa)
- Ntrk1 (neurotrophic receptor tyrosine kinase 1): marker via orthology, IEA based on NTRK1 (Hsa)
- Mycn (MYCN proto-oncogene, bHLH transcription factor): implicated via orthology, IEA based on MYCN (Hsa)
- Snrpe (small nuclear ribonucleoprotein polypeptide E): marker via orthology, IEA based on SNRPE (Hsa)

Further genes annotated to more specific terms (1):
Hif1a
